Pathway: NOD1 2 Signaling Pathway
Species: Rattus norvegicus
Database: Reactome, Enrichment Map gene sets
Identifier: 10184649
Note: members projected from human orthologs

Genes (23):
- Tab1 (TGF-beta activated kinase 1/MAP3K7 binding protein 1)
- Casp8 (caspase 8)
- Ikbkg (inhibitor of nuclear factor kappa B kinase regulatory subunit gamma)
- Tab3 (TGF-beta activated kinase 1 (MAP3K7) binding protein 3)
- Ripk2 (receptor-interacting serine-threonine kinase 2)
- Casp9 (caspase 9)
- Nod1 (nucleotide-binding oligomerization domain containing 1)
- Map2k6 (mitogen-activated protein kinase kinase 6)
- Mapk14 (mitogen activated protein kinase 14)
- Cyld (CYLD lysine 63 deubiquitinase)
- Itch (itchy E3 ubiquitin protein ligase)
- Map3k7 (mitogen activated protein kinase kinase kinase 7)
- Mapk11 (mitogen-activated protein kinase 11)
- Nod2 (nucleotide-binding oligomerization domain containing 2)
- Casp1 (caspase 1)
- Tnfaip3 (TNF alpha induced protein 3)
- Tab2 (TGF-beta activated kinase 1/MAP3K7 binding protein 2)
- Aamp (angio-associated, migratory cell protein)
- Mapk13 (mitogen activated protein kinase 13)
- Birc3 (baculoviral IAP repeat-containing 3)
- Birc2 (baculoviral IAP repeat-containing 2)
- Mapk12 (mitogen-activated protein kinase 12)
- Casp2 (caspase 2)
